quadriplegia
Xenopus tropicalis, Alliance of Genome Resources disease annotations

Severe or complete loss of motor function in all four limbs which may result from BRAIN DISEASES; SPINAL CORD DISEASES; PERIPHERAL NERVOUS SYSTEM DISEASES; NEUROMUSCULAR DISEASES; or rarely MUSCULAR DISEASES. The locked-in syndrome is characterized by quadriplegia in combination with cranial muscle paralysis. Consciousness is spared and the only retained voluntary motor activity may be limited eye movements. This condition is usually caused by a lesion in the upper BRAIN STEM which injures the descending cortico-spinal and cortico-bulbar tracts.

Identifier: DOID:12835
Synonyms: flaccid quadriplegia; Flaccid Tetraplegia; Paralysis, Spinal, Quadriplegic; Quadriparesis; Quadriplegias; Spastic Quadriplegia
Parent terms: is a central nervous system disease; is a Paralysis
Child terms with annotated genes: neurodevelopmental disorder with poor growth, spastic tetraplegia, and hearing loss (1)
Evidence codes: IEA electronic annotation

Associated genes (1):
- il6 (interleukin 6): implicated via orthology, IEA based on IL6 (Hsa)

Further genes annotated to more specific terms (1):
psmc1
